Gene list: PMC9215106-Table 2.xlsx-BRAF-ImmuneScore-DEGs-Gene BRAF
Species: Homo sapiens
Database: Enrichr library Rummagene kinases
Study: PMC9215106
Set type: gene sets mined from supplementary tables of open-access papers
Resource: https://rummagene.com/

Genes (914):
IL12RB2 HAPLN3 LYZ PDLIM3 CPNE7 CALHM6 CAPN9 SLC15A3 BCAT1 MYH2 FAP AICDA C7 STMN2 NIPAL4 SLAMF8 PRSS2 CCL20 CTSK GZMB IKZF1 MMP7 ACTN2 SCIMP ARHGAP15
LGALS9 SLC19A3 L1CAM CCR6 ADAM12 APOA2 PRF1 FYB2 LST1 LCK VCAN MEOX1 CNR2 LRRC15 LAT2 MZB1 ADGRG7 CSF1R RSPO1 RNASE3 TENM2 SLAMF6 BFSP2 LGALS9C SLAMF7
GFPT2 TRHR NCKAP1L DNAJC5G HOXB7 IDO1 SP140L CXCL5 UTS2 BCL2A1 CLEC7A SIX1 ALOX5AP PTH IRF4 CTHRC1 CCR2 RASGRP2 SLC28A3 ADRA2A RUFY4 ADH1B CALML3 TDO2 HTR7
P2RY13 CD40LG LCN10 F2RL2 SLC2A12 SCML4 CCL8 IRF8 PRLHR CD28 IL7R LCP1 VMO1 HP VSIG4 CXCL10 PYHIN1 HPGDS DOCK2 NCR3 HS3ST4 TFEC P2RY10 NUGGC FABP5P3
PTCRA XIRP1 PLEKHS1 MMP25 KYNU FCRL5 SYT1 COL11A1 ESM1 LIPM NINJ2 TMEM156 RGS13 CSRP3 ANKRD55 CIB4 GAPT DOK2 KCNA1 IL21R PTAFR SPI1 C1R SLC24A2 PCOLCE2
LSAMP TTC24 IL2RA CXCL2 DIO3 SLC35F1 CRTAM ADGRL3 CIBAR2 PRSS21 FCAMR CLCA2 TRAT1 DPEP1 CCL4L1 MS4A6E ADAMTS14 GBP1 TNF MICB SKAP1 TMEM61 P2RY6 IGDCC3 KCNA2
DNAH2 GAL3ST4 GP1BA GREM1 LHX2 GFI1 RNASE6 TMEM132C TLR6 LRRN4CL STAT4 CAMK4 LUM COL5A2 SPNS3 SDS BCHE BHLHA15 DES TAP1 SLC18A3 CPA1 XPNPEP2 FGF7 PDPN
PKNOX2 DCN CLEC4A HLA-DQA1 STEAP1 C1QL1 PIK3CG ZG16B OPCML GDNF ATP6V0D2 ADAMTS2 PI15 EVI2A CHRNA3 ZFP57 CALCA FAT2 RFLNA RRAD IL1A MICA MSC ANKRD2 FCRLA
CD68 RARRES1 TNFSF13B TIPE2 SLC8A1 KRT16 CCN4 KMO TESPA1 MYLK3 TNNT3 TRAF3IP3 ATP2A1 LAPTM5 IGSF21 JAKMIP2 SAA2 FCRL1 ROS1 TNFSF10 HK3 ITK OLR1 MIXL1 BEND6
FRMPD4 HLA-DRB4 LY86 IL2RG TFPI2 AOAH SLC37A2 XIRP2 ADH1A FGR GZMA KCNJ13 MS4A1 CADM2 RGS18 TNFAIP2 SLC1A7 DLX6 IFNG CD200R1L GLP1R SIT1 HAVCR2 TNFRSF9 ADAM8
SRRM4 FCMR THEMIS SRPX2 NSG2 SMPX GDF6 TMEM236 PLCB2 TNFSF11 CTLA4 ADAMDEC1 CSF3 BMAL2 ARMH1 CXCR2 BATF ST8SIA1 ASTL PRMT8 AQP3 PLPPR1 HLA-DOA CIITA CHST6
ZAP70 PAX5 MNDA ADRB3 PIM2 SLC30A3 TLR7 VGF C2CD4A DTHD1 CCL5 CD3E TNFRSF18 PLPP4 SLITRK6 WDFY4 EGFL6 EMILIN1 ZNF469 CCL3L3 HLA-DMA POPDC3 HOXC6 CD6 LMX1B
NME8 LOX CCL3 EXOC3L4 SFTPA2 FABP5 HLA-DQA2 PPBP PODN MYBPC1 SLC5A12 XCL2 SFRP2 MT2A CD52 EN1 CXCR5 NCF1C TNFSF8 BLK HPR PLA2G2A RUNX3 SLC2A5 SHH
SLC7A7 TNNI2 CERKL LPAR3 RAB33A CARD9 CR1 RIMBP2 TRPV6 ADCYAP1R1 TAGAP BIRC3 PRRX1 HOXC8 GZMK ELAVL4 CCDC88B LYPD6 TASL WNT10B MYOT C3AR1 TRPC5 GRIA2 CD244
ANXA8L1 ESR1 TNFRSF13B KLHL6 ARSI BTLA SLFN12 PTGDR KLRD1 ERFE OMD GLRA1 IL9R TUBB2B HTRA4 LTA FAM78A PLA2G2D MS4A4A LMOD2 SEMA3C EAF2 CILP CCL3L1 MMP12
OR2I1 LCN6 IL10 JAML KLRB1 FCRL6 GPR68 ACTA1 TPSAB1 EPYC SIDT1 BTK SCARA5 CHRDL1 JAKMIP1 IL10RA LTB MSR1 THBS2 CCL7 CD27 CYP27A1 OR13A1 SPP1 ACTC1
ACAP1 PKD2L1 CD38 TMEM40 GTSF1 CCL22 DPT NCF1B LTF FCN1 OGN CYP26A1 PSAT1 LY6D DAPP1 HLA-DQB2 CASQ1 CASP4 TBXAS1 C1QC SHOX2 SNX10 EOMES S100A8 KLRC4-KLRK1
CSF2RA S100A2 PRKCB IL1B HSD11B1 BATF3 FUT7 PIK3R5 MS4A14 GABRQ PIGR LIX1 LRRC55 MS4A4E POU2AF1 FCGR2A CLNK C1QA XCL1 LY96 NEB TTN ADAM19 CA9 SAA1
DRP2 CD84 FERMT3 IRF1 RASSF6 CXCL6 TREML2 PATL2 KIRREL3 PNOC KLHL41 CCL21 UBD VTCN1 CDHR1 CD86 PRSS3 CCL19 STAB2 TIGIT LAX1 MCF2 SLCO5A1 KRT6A CCR1
KIF21B SGCG HES2 NPL P2RX1 CHST13 IDO2 TNFRSF17 GPR171 DCLK1 APOB PTGFR PTGER2 KEL TRDN CSTA HRH2 CCL18 TCAP IL18RAP DLX5 SYNPR B2M IL16 PDE7B
MYH1 HCLS1 GPR65 COL19A1 ITGAD SORCS1 VSNL1 CTSE JCHAIN NABP1 COCH CXCL11 CCR7 TRIM72 CD48 TOX SELPLG CD8A SOX3 TNFSF18 KCND2 AMPD1 SOWAHD CD80 HOXA1
ITGAL RAB7B GPSM3 CFP PTPRO PLAC8 SH2D2A COL11A2 C6 LMOD3 SLC1A2 ABCC8 SH2D1A HS3ST2 EVI2B NNMT CXCL9 SYNPO2L NTNG1 SMYD1 PRSS1 KCNA3 SEMA3E RBP4 PTPN22
GBP5 FFAR4 SFN AQP9 ADARB2 SLN FCGR3A MYL3 TMEM176A RSPO3 FLT3 IGSF6 CCL4 CHAT TIMD4 GREB1 CTSW IL5RA TRIM63 DAW1 TWIST1 CASP1 ANKRD22 FCRL2 CCL24
ARHGAP25 ALOX5 FYB1 SERPINF1 KRT6C CCL4L2 TRPV2 MS4A6A CD2 SACK1A FOLR3 TPSB2 SLAMF1 FCRL3 CXCL13 ARHGAP9 RHOH CLEC12A STAP1 CD207 LGR5 PDCD1 F13A1 PDCD1LG2 KRT5
CFB OBP2B DPEP2 PLD4 TMEM52B C1QL2 GBP3 GRIK4 TMEM119 CD101 POSTN MMP13 SNX20 PSMB9 ZCCHC12 RNF17 NTRK1 FGF10 KCNK10 CD72 FSTL4 VNN1 MROH2A P2RX5 MYL1
TXLNB PRSS3P2 NKD2 IFNE ASB5 ALB GFRA1 WNT2 SLITRK2 NKX3-2 MSLN PIF1 ADIPOQ FCER1A FGD2 CCL17 GABRG1 TNFSF4 CCL2 CD53 CADPS RASL11B SLC1A3 NLRP6 CR2
NOD2 NCF2 C2 PTPRC TAC1 TMEM176B ERICH2 DPP10 CARMIL2 SLC2A6 HLA-DRA COL5A1 CXCR3 COX6A2 CCR4 SERPINA9 SFTPB KBTBD8 COL12A1 ANXA8 SLFN12L GZMH WT1 SAMD3 IL24
FOLR2 CACNA1E HLA-DOB CCL23 PDE3B BCL2L14 CR1L SLC24A4 PTPN7 NPPC ACKR5 DNAJC5B MEGF11 WAS COL3A1 CD5L STRIP2 MPEG1 HS3ST3A1 IRAG2 ITGA4 SRGN AIM2 GPA33 CD69
TIFAB CD247 PGAP4 SLC6A14 XCR1 STAMBPL1 DRGX IL22RA2 CHIT1 KLRK1 ORM2 COL6A5 GMNC COL22A1 KANK4 RNASE2 CD200R1 TMC3 ENPP6 AURKB FMO2 COL10A1 SFRP5 PDZK1IP1 ANKRD1
C2CD4B ORM1 ALDH1L2 MSMB ARHGAP4 DEFB1 MCOLN2 FCGR2C ICOS TMEM215 C1S KRT6B HLA-DQB1 PIK3R6 OSR2 CD5 CYTIP CCR8 GPR82 COL24A1 DOCK8 DKK1 LY9 TSLP DUSP26
RGS1 APOBR IVL CD96 CD19 TLR1 CORIN COL1A2 MYH7 MYPN COL6A3 HLA-DRB1 BCL11B CXCR6 PTPRN PILRB TM4SF19 DOK3 HOXC10 CYP2W1 SHISA6 CD3G COL25A1 MARCO ITGAX
AIF1 ZCCHC18 FCN2 ARL4C GBP2 NRAP CD163 LAG3 SMTNL2 GAS1 RTN1 SP140 MYBPH CPA3 HASPIN ADAM23 CAPN8 GPNMB IBSP ARHGAP30 CXCR4 TPRG1 PSTPIP1 CALB2 MT1X
VCAM1 FCGR3B SELL SFTPA1 NCF1 CD180 KRT75 MFAP5 RAB42 CD4 AGAP2 MRC1 GLDC SERPINF2 HLA-DRB5 BARX1 SMTNL1 CXCL3 PLEK FASLG SV2B CAMK2A ZFHX4 BATF2 FKBP11
GPR18 FCER1G PRG4 PCSK9 TMEFF2 APBB1IP ANK1 ASB2 ZNF385B LHX8 CTSG PRDM8 CCL15 ADH1C SFRP4 HLA-DRB3 PKIB ABCD2 NLRC5 TUNAR TAFA2 CD3D TREML1 BIN2 CACNA1S
GPR25 LSP1 LCP2 ZNF683 ITGAM C1QB SPN SHCBP1 CLEC4E CLEC4F TBX21 GPR174 CCR5 MYOZ2 CXCL1 FOXP3 GPR87 XKR4 STEAP1B TLR8 TNIP3 FCGR1A CORO1A MMP3 CYBB
KRT14 SPON1 MYOC SERPINA5 SPRR1B GPR84 ASPN KRT23 LCN2 TREM2 TMPRSS11E SLC11A1 ASGR2 TNFAIP3 OBP2A MMP10 SASH3 HTR3A PIWIL1 S100A9 KCNE5 CD74 VSIG1 GLIPR1 UNC45B
TBX5 ACSL6 ANPEP CLEC10A PNLIP CASP5 ERMN LGALS9B PLAU MYL2 CNMD CHST5 FCGR2B FCGR1BP
